serine transport
Danio rerio, Gene Ontology annotations

The directed movement of L-serine, 2-amino-3-hydroxypropanoic acid, into, out of or within a cell, or between cells, by means of some agent such as a transporter or pore.

Identifier: GO:0032329
Parent terms: is a neutral amino acid transport; is a carboxylic acid transport; is a nitrogen compound transport
Child terms with annotated genes: L-serine transport (1); D-serine transmembrane transport (2); serine import across plasma membrane (1)
Aspect: biological process
Evidence codes: IBA biological aspect of ancestor

Genes annotated directly (1):
- slc38a5a (solute carrier family 38 member 5a): involved in, IBA

Further genes annotated to more specific terms (3):
slc38a2, slc7a10a, slc7a10b
